Structure: adult abdominal small medial posterior medial Mip neuron
Species: Drosophila melanogaster
Database: Alliance of Genome Resources curated wild-type expression
Description: Myoinhibitory peptide (Mip)-expressing neuron of the adult that has a relatively small soma located in a medial position, posteriormost of the Mip cells of the abdominal neuromere (Jang et al., 2017). There are one or two of these cells per hemisphere (Jang et al., 2017).
Identifier: FBbt:00047907
Synonyms: s-mPM neuron
Parent terms: is a abdominal neuron; is a adult myoinhibitory peptide neuron; is a adult VNC neuron

Genes expressed here (1):
- Mip (Myoinhibiting peptide precursor): (adult stage, in situ reporter) PMID:29158481
